regulation of gene expression
Xenopus tropicalis, Gene Ontology annotations

Any process that modulates the frequency, rate or extent of gene expression. Gene expression is the process in which a gene's coding sequence is converted into a mature gene product (protein or RNA).

Identifier: GO:0010468
Parent terms: is a regulation of macromolecule biosynthetic process
Regulates: regulates gene expression
Child terms with annotated genes: regulation of cytokine production (101); regulation of production of molecular mediator of immune response (5); regulation of DNA-templated transcription (1880); post-transcriptional regulation of gene expression (185); positive regulation of gene expression (125); negative regulation of gene expression (290); signal transduction involved in regulation of gene expression (2); regulation of heterochromatin formation (4); circadian regulation of gene expression (21); epigenetic regulation of gene expression (110); regulation of RNA splicing (73); regulation of post-transcriptional gene silencing (5); regulation of gene silencing by regulatory ncRNA (9); regulation of mRNA catabolic process (83); regulation of mitochondrial gene expression (8); regulation of protein maturation (4); regulation of rRNA processing (1)
Aspect: biological process
Further genes annotated only to more specific terms: 2318
Evidence codes: IBA biological aspect of ancestor; IEA electronic annotation; ISS sequence or structural similarity

Genes annotated directly (1):
- id2 (inhibitor of DNA binding 2): acts upstream of negative effect, ISS

Genes annotated directly: acts upstream of or within, IEA (88):
abl1, acvr1b, aff1, aff2, aff3, aff4, ankrd2, ash2l, atm, brms1, brms1l, camk2a, cd40, cebpg, clock, cul3, dnmt3a, eif1, eif1b, exosc10, exosc3, gli1, gli2, gli3, hmga2,
hnrnpu, jag1, jmjd4, kat2a, kat2b, kdm8, LOC100490952, lrpprc, marf1, mc1r, mdfi, mdfic, mdfic2, met, MGC147402, myb, mybl1, nfe2, nfe2l3, nipbl, npas2, nr1d2, pasd1, pcgf5, pias4,
pou1f1, prmt6, rbl1, rbm39, rock1, rora, rorb, rorb.2, rorc, snip1, srpk3, suds3, taf5l, tent2, tet2, tet3, tfdp1, tfdp2, tnfrsf11a, tnrc6c, trim32, tshz1, tshz2, tshz3, upf1,
usp16, vhl, wnt3, wnt3al, wwtr1, zbtb16, zfat, znf142, znf250, znf383, znf512b, znf71, znf770

Genes annotated directly: acts upstream of or within, IEA | involved in, IBA (4):
- hnrnpab (heterogeneous nuclear ribonucleoprotein A/B)
- hnrnpd (heterogeneous nuclear ribonucleoprotein D)
- setd2 (SET domain containing 2)
- tcf19 (transcription factor 19)

Genes annotated directly: involved in, IBA (49):
- adnp (activity-dependent neuroprotector homeobox)
- adnp2 (ADNP homeobox 2)
- ankra2 (ankyrin repeat family A member 2)
- c1d (C1D nuclear receptor corepressor)
- cavin4 (caveolae associated protein 4)
- chd6 (chromodomain helicase DNA binding protein 6)
- chd7 (chromodomain helicase DNA binding protein 7)
- chd9 (chromodomain helicase DNA binding protein 9)
- crip1 (cysteine-rich protein 1 (intestinal))
- dhh (desert hedgehog)
- gfi1b (growth factor independent 1B transcription repressor)
- gzf1 (GDNF inducible zinc finger protein 1)
- hmg20a (high mobility group 20A)
- hmg20b (high mobility group 20B)
- hnrnpdl (heterogeneous nuclear ribonucleoprotein D like)
- ihh (indian hedgehog)
- jarid2 (jumonji and AT-rich interaction domain containing 2)
- kdm4a (lysine (K)-specific demethylase 4A)
- kdm4b (lysine (K)-specific demethylase 4B)
- kdm4c (lysine (K)-specific demethylase 4C)
- kdm6a (lysine demethylase 6A)
- kdm6b (lysine (K)-specific demethylase 6B)
- LOC100492859 (gastrula zinc finger protein XlCGF8.2DB)
- LOC101734738 (cysteine-rich protein 1)
- LOC101734875 (gastrula zinc finger protein XlCGF26.1)
- LOC108644826 (gastrula zinc finger protein XlCGF57.1-like)
- LOC116411659
- nfkbid (NFKB inhibitor delta)
- nkap (NFKB activating protein)
- prdm12 (PR domain containing 12)
- prdm13 (PR domain containing 13)
- prdm15 (PR domain 15)
- prdm4 (PR domain 4)
- prdm6 (PR domain 6)
- shh (sonic hedgehog)
- tardbp (TAR DNA binding protein)
- tob1 (transducer of ERBB2, 1)
- tob2 (transducer of ERBB2, 2)
- uncx (UNC homeobox)
- XB5965586 (provisional ortholog of NFKB inhibitor zeta)
- ybx1 (Y-box binding protein 1)
- ybx2 (Y-box binding protein 2)
- ybx3 (Y-box binding protein 3)
- znf229 (zinc finger protein 229)
- znf3 (zinc finger protein 3)
- znf484 (zinc finger protein 484)
- znf507 (zinc finger protein 507)
- znf577 (zinc finger protein 577)
- znf84 (zinc finger protein 84)
